Organism: Homo sapiens
Source: DisGeNET, all sources
Class: Disease or Syndrome

Score 0.3 or more (27):
ACE, REN, NPPA, EDN1, MTOR, AGT, AGTR2, MYH7, GDF15, PPP3R1, AHR, CMA1, CTNNB1, ACTA1, ADRB3, CKB, CKM, COL1A1, COL3A1, HBEGF, FN1, GAA, MYC, PPP3CA, RPS6KB1,
STK11, COQ7

Score 0.1 to 0.3 (134):
- ACE2 (angiotensin converting enzyme 2)
- NOS3 (nitric oxide synthase 3)
- ADRB1 (adrenoceptor beta 1)
- NPPB (natriuretic peptide B)
- CTF1 (cardiotrophin 1)
- CCN2 (cellular communication network factor 2)
- GRK2 (G protein-coupled receptor kinase 2)
- BDKRB2 (bradykinin receptor B2)
- FOXO3 (forkhead box O3)
- SIRT1 (sirtuin 1)
- CAT (catalase)
- PTK2B (protein tyrosine kinase 2 beta)
- LEPR (leptin receptor)
- MMP2 (matrix metallopeptidase 2)
- NPR1 (natriuretic peptide receptor 1)
- PTGS2 (prostaglandin-endoperoxide synthase 2)
- NOX4 (NADPH oxidase 4)
- RHOA (ras homolog family member A)
- ATP5F1D (ATP synthase F1 subunit delta)
- ATP5PF (ATP synthase peripheral stalk subunit F6)
- BAK1 (BCL2 antagonist/killer 1)
- HCN2 (hyperpolarization activated cyclic nucleotide gated potassium and sodium channel 2)
- BDKRB1 (bradykinin receptor B1)
- CDKN1B (cyclin dependent kinase inhibitor 1B)
- CRHR2 (corticotropin releasing hormone receptor 2)
- NQO1 (NAD(P)H quinone dehydrogenase 1)
- DUSP1 (dual specificity phosphatase 1)
- ECE1 (endothelin converting enzyme 1)
- EGFR (epidermal growth factor receptor)
- EZH2 (enhancer of zeste 2 polycomb repressive complex 2 subunit)
- FZD2 (frizzled class receptor 2)
- KCNK2 (potassium two pore domain channel subfamily K member 2)
- LIFR (LIF receptor subunit alpha)
- MYH6 (myosin heavy chain 6)
- NUCLEOLIN (nucleolin multifunctional protein)
- PDE1A (phosphodiesterase 1A)
- PDE2A (phosphodiesterase 2A)
- PDE3A (phosphodiesterase 3A)
- PPARG (peroxisome proliferator activated receptor gamma)
- PRKCA (protein kinase C alpha)
- PRKCB (protein kinase C beta)
- PRKCD (protein kinase C delta)
- PRKCZ (protein kinase C zeta)
- PTEN (phosphatase and tensin homolog)
- PTK2 (protein tyrosine kinase 2)
- PTN (pleiotrophin)
- RAC1 (Rac family small GTPase 1)
- RELA (RELA proto-oncogene, NF-kB subunit)
- ROCK1 (Rho associated coiled-coil containing protein kinase 1)
- SLC9A1 (solute carrier family 9 member A1)
- SMARCA4 (SWI/SNF related BAF chromatin remodeling complex subunit ATPase 4)
- SMARCD3 (SWI/SNF related BAF chromatin remodeling complex subunit D3)
- ADAM17 (ADAM metallopeptidase domain 17)
- TGM2 (transglutaminase 2)
- THRA (thyroid hormone receptor alpha)
- THRB (thyroid hormone receptor beta)
- UCN (urocortin)
- CACNA1G (calcium voltage-gated channel subunit alpha1 G)
- ROCK2 (Rho associated coiled-coil containing protein kinase 2)
- HCN4 (hyperpolarization activated cyclic nucleotide gated potassium channel 4)
- BMP10 (bone morphogenetic protein 10)
- CROT (carnitine O-octanoyltransferase)
- PBRM1 (polybromo 1)
- GLA (galactosidase alpha)
- MYBPC3 (myosin binding protein C3)
- KCNJ5 (potassium inwardly rectifying channel subfamily J member 5)
- LMNA (lamin A/C)
- TNNI3 (troponin I3, cardiac type)
- ATP6AP2 (ATPase H+ transporting accessory protein 2)
- MT-TQ (mitochondrially encoded tRNA glutamine)
- RYR1 (ryanodine receptor 1)
- ABCA1 (ATP binding cassette subfamily A member 1)
- AGTR1 (angiotensin II receptor type 1)
- BIN1 (bridging integrator 1)
- SLC25A4 (solute carrier family 25 member 4)
- BBS1 (Bardet-Biedl syndrome 1)
- C1QBP (complement C1q binding protein)
- CACNA1D (calcium voltage-gated channel subunit alpha1 D)
- DTNA (dystrobrevin alpha)
- GYS1 (glycogen synthase 1)
- HADHA (hydroxyacyl-CoA dehydrogenase trifunctional multienzyme complex subunit alpha)
- HADHB (hydroxyacyl-CoA dehydrogenase trifunctional multienzyme complex subunit beta)
- HSD11B2 (hydroxysteroid 11-beta dehydrogenase 2)
- SMAD3 (SMAD family member 3)
- MT-TC (mitochondrially encoded tRNA cysteine)
- MT-CO1 (mitochondrially encoded cytochrome c oxidase I)
- MT-CO2 (mitochondrially encoded cytochrome c oxidase II)
- MT-CO3 (mitochondrially encoded cytochrome c oxidase III)
- MT-CYB (mitochondrially encoded cytochrome b)
- MT-ND1 (mitochondrially encoded NADH dehydrogenase 1)
- MT-ND5 (mitochondrially encoded NADH dehydrogenase 5)
- MT-ND6 (mitochondrially encoded NADH dehydrogenase 6)
- MT-TF (mitochondrially encoded tRNA phenylalanine)
- MT-TK (mitochondrially encoded tRNA lysine)
- MT-TL1 (mitochondrially encoded tRNA leucine 1 (UUA/G))
- MT-TS1 (mitochondrially encoded tRNA serine 1 (UCN))
- MT-TS2 (mitochondrially encoded tRNA serine 2 (AGU/C))
- MT-TV (mitochondrially encoded tRNA valine)
- MT-TW (mitochondrially encoded tRNA tryptophan)
- MYL2 (myosin light chain 2)
- MYL3 (myosin light chain 3)
- NCAM1 (neural cell adhesion molecule 1)
- NONO (non-POU domain containing octamer binding)
- PLN (phospholamban)
- POLG (DNA polymerase gamma, catalytic subunit)
- MAP2K1 (mitogen-activated protein kinase kinase 1)
- RIT1 (Ras like without CAAX 1)
- SDHA (succinate dehydrogenase complex flavoprotein subunit A)
- SDHB (succinate dehydrogenase complex iron sulfur subunit B)
- SDHD (succinate dehydrogenase complex subunit D)
- TTN (titin)
- FGF23 (fibroblast growth factor 23)
- AIP (AHR interacting HSP90 co-chaperone)
- KL (klotho)
- CHST3 (carbohydrate sulfotransferase 3)
- ZMPSTE24 (zinc metallopeptidase STE24)
- SPEG (striated muscle enriched protein kinase)
- NEBL (nebulette)
- POMT1 (protein O-mannosyltransferase 1)
- POLG2 (DNA polymerase gamma 2, accessory subunit)
- B3GAT3 (beta-1,3-glucuronyltransferase 3)
- SLC25A24 (solute carrier family 25 member 24)
- RRM2B (ribonucleotide reductase regulatory TP53 inducible subunit M2B)
- GLRX5 (glutaredoxin 5)
- MYOZ2 (myozenin 2)
- TWNK (twinkle mtDNA helicase)
- COQ9 (coenzyme Q9)
- JPH2 (junctophilin 2)
- WDR35 (WD repeat domain 35)
- EPG5 (ectopic P-granules 5 autophagy tethering factor)
- CCDC28B (coiled-coil domain containing 28B)
- FKRP (fukutin related protein)
- NEXN (nexilin F-actin binding protein)
- SDHAF1 (succinate dehydrogenase complex assembly factor 1)

Score below 0.1, mostly text-mined (242):
GNB3, ATM, CYP11B2, FGFR4, SHBG, SELENBP1, SLC33A1, CCHCR1, PGR-AS1, ALB, PTH, MLC1, MMP9, TNFRSF11B, TNNT2, TTR, SPP1, TNF, VDR, KLF15, AGER, AKT1, CRP, IL6, KNG1,
NR3C2, MTHFR, PPARA, TGFB1, TIMP2, PRKAG2, ADRB2, ANGPT2, ANXA5, APRT, VPS51, CST3, DBP, ESR1, FGFR1, FXN, GHSR, HLA-C, TNC, IL6ST, IL18, LEP, LGALS3, MFAP1, OLR1,
ENPP1, MOK, TIMP1, TPM1, TNFSF11, PDE5A, TNFRSF11A, RAPGEF5, HEXIM1, PPARGC1A, MIR212, MIR29A, ABCB7, ACADM, ACAT1, ADCY6, ADD1, ADK, ADM, PARP1, ADRA1A, ADRA2B, APLNR, AHSG, APOB,
AR, ATP5F1A, AVP, BDNF, BMP4, BRS3, BTF3P11, CAV1, CD34, CD36, CD40, CDH15, CKMT1B, COL1A2, COL4A3, COL11A2, CPT2, CSF3, CYBA, CYBB, DECR1, DMD, DMP1, DNM2, DPP4,
DPYD, EDNRA, ENO1, EPO, F9, FABP4, FBN2, FHL1, GAB1, GH1, GJA1, GJA5, GNAQ, GPR42, H2AX, NRG1, HIF1A, HRAS, HRH1, HSD3B1, HSD3B2, HSD11B1, HTR2A, HTR2B, HTR4,
IGF1, IGF1R, IGF2, IL2, IL4, IL10, KCNB1, LAMP2, LCN2, LDLR, LPL, MET, KITLG, MAP3K11, MMP14, MT-TM, MYBPC2, NF1, NFATC4, GNE, NPY, NPY2R, NSF, ORM1, SERPINE1,
SERPINA5, SLC26A4, PECAM1, PLA2G2A, PON1, PON2, PPARD, PPIA, MAPK3, MAPK8, PRL, RAF1, S100A1, S100B, CCL2, CXCL12, SLC2A1, SLC2A4, SLC5A2, SLC6A4, SLC8A1, SOX9, SSTR4, THBS1, TIMP4,
TLR2, TLR4, TNFAIP3, UCP3, VCAM1, VCP, VEGFA, XDH, XRCC3, BSND, CXCR4, CSRP3, AKAP1, APOL1, IL18RAP, APLN, SMC3, LPAR2, GPR37L1, ADIPOQ, LRPPRC, MYL9, POSTN, CXCR6, IMMT,
RAPGEF4, WDHD1, ITGA11, CAMTA2, SYNM, ARL2BP, DDAH1, SMUG1, HSPB8, DHDH, MAT2B, SLC27A6, TAS2R13, GAL, TRPV2, ERAP1, IMMTP1, TRPM4, RNLS, KDM3A, VPS11, ACKR3, AGTRAP, TRIB3, FSD1,
FSD1L, SLC25A46, FNIP1, TXNRD3, MTPN, CMYA5, OR10A4, LINC01194, MIR126, MIR221, MIR26B, MIR29B1, MIR29B2, MIR29C, MIR7-1, MIR7-2, MIR7-3

Disease: Left Ventricular Hypertrophy
UMLS: C0149721
